# type 2 diabetes mellitus

Organism: Homo sapiens
Source: GenCC gene-disease validity submissions

Genes (10):
- ABCC8 (ATP binding cassette subfamily C member 8): limited (autosomal dominant, Labcorp Genetics (formerly Invitae)) PMID:8635661 PMID:9075812
- AKT2 (AKT serine/threonine kinase 2): limited (autosomal dominant, Labcorp Genetics (formerly Invitae)) PMID:15166380
- DNAJC3 (DnaJ heat shock protein family (Hsp40) member C3): limited (autosomal dominant, Ambry Genetics)
- GCK (glucokinase): strong (autosomal dominant, PanelApp Australia) PMID:19790256
- HMGA1 (high mobility group AT-hook 1): limited (autosomal dominant, Labcorp Genetics (formerly Invitae)) PMID:15924147 PMID:21364139
- MAPK8IP1 (mitogen-activated protein kinase 8 interacting protein 1): limited (autosomal dominant, PanelApp Australia) PMID:10700186
- PPP1R3A (protein phosphatase 1 regulatory subunit 3A): limited (autosomal dominant, PanelApp Australia) PMID:12118251 PMID:18232732
- SLC30A8 (solute carrier family 30 member 8): limited (autosomal dominant, PanelApp Australia) PMID:17293876
- TGM2 (transglutaminase 2): limited (autosomal dominant, Ambry Genetics)
- WFS1 (wolframin ER transmembrane glycoprotein): limited (unknown, Labcorp Genetics (formerly Invitae)) PMID:35018440

Identifier: MONDO:0005148
